Transcription factor: TIGD3 (tigger transposable element derived 3)
Species: Homo sapiens
Database: ChEA3 tissue library, hematopoietic
Content: genes co-expressed with the factor in samples of this tissue

Co-expressed genes (300):
CCDC121, RP11-472I20.6, PSMD12P1, PDE3A, RP4-682C21.2, PHB1P2, TOM1L2, AC005477.1, RP11-790I12.3, COX6B1P5, ENO1P3, ZNF721, ZDHHC9, LLNLF-173C4.2, HSP90AA1, XPO6, RP4-612C19.2, CABP7, RP11-479F13.1, DAPK3, EIF4A1P13, DPPA5, DCAF15, DPY19L1P2, RALGDS,
MFN2, RP11-45M22.4, RP3-509L4.3, SCFD2, FBRS, ANAPC2, DENND6A, REXO1, RP11-47G11.2, PRR14, FBXO28, RP3-391O22.1, CSNK1G2, LIMD2, GPR108, UBALD1, SBNO2, RARA, ZDHHC18, UGT1A12P, RP11-1081M5.3, JMJD6, KRT18P52, AC093724.2, C10orf105,
ERF, SUMO1P1, SLC6A6, AP001331.1, AC114814.2, LMTK1, RASAL3, FMNL1, RIN3, RP1-229K20.5, NLRP6, CIC, STAT5A, PACSIN2, SENP3, RNF166, ZNF598, STK40, A3GALT2, PBX2, NEURL4, PKN1, KRT18P37, DSTYK, USP20,
RALY, PPAN-P2RY11, KLF16, ARFGAP2, ZMYND15, CHPF2, SCAF1, ADCYAP1, CEP131, TMEM259, ARFGAP1, RAB35, NOTCH1, G0S2, CD84, RP11-120K18.3, SF3A2, GNA15, FREY1, NDOR1, FZR1, DGCR2, VWF, MYO18A, MTCYBP21,
H2AB1, ARHGEF1, SH3BP5L, CSNK1D, APH1A, ARHGEF2, CICP4, ARHGDIA, PREX1, SNRNP70, TSC22D4, ZNF316, PPP1R9B, YKT6, CENPT, GMIP, BRD7P5, MARK2, SCYL1, SPATA2L, PLEKHM2, NKIRAS2, ADAM8, TELO2, USP19,
TLE5, ZNF865, ESRRA, ZC3H12A, TEPSIN, CTD-3093B17.2, ELAC2, ABHD16B, ABTB1, GNB2, EEF2, HNRNPL, CA4, MAZ, GRK2, KDM5C, ISY1-RAB43, ATXN2L, SF1, SPI1, EFHD2, EIF4H, ATXN7L3, RP11-123C21.3, GNAI2,
TTC9B, SEPTIN9, PNPLA2, ARAP1, CSK, ULK1, AKT1, EHD1, KRT8P42, SH2B2, LRCH4, CHMP4B, PPP6R1, FURIN, AC125232.1, HTR1B, NELFB, MMP25, ABHD14A-ACY1, PLEK, CLASRP, GNB1, RAPGEF1, DHX38, TCIRG1,
IKBKGP1, CSF3R, TMEM102, LRRFIP2, HMGB1P14, MBOAT7, ZNF777, AC093162.5, AMDHD2, KLF13, ATG2A, ZNF768, CTC-281F24.5, NOP53, PCNX3, PHRF1, ARF5, TREML5P, UNC13D, AQP9, SBF1, LENG8, EHBP1L1, TMC6, MAPK8IP3,
BRD2, R3HDM4, TRAF4, JUNB, MIDN, HNRNPUL1, CIRBP, SCAMP3, MGAT4B, VNN2, U2AF2, OSM, GRK6, EIF5A2P1, MKNK2, SART1, NECAB2, PELI1, CLCN7, ELF4, UBE2J2, ARRB2, PRMT2IP, RANP4, TRAPPC14,
PIEZO1, LPCAT1, NPEPL1, VASP, TSSC4, PRR7, RAB5C, TNIP1, CXCL8, HSPE1P18, SUN2, PRRC2A, MSN, MTA1, ALX3, INPPL1, HNRNPK, ICE1, PIM3, FGFRL1, MOB2, CSRNP1, PPP1R15A, TRIM28, PPP1R12C,
INO80E, MAFK, PTBP1, MAP7D1, DLST, ZMIZ2, RP4-816N1.8, CPSF7, SDF4, SH3BP1, SMARCB1, ABHD17A, LMF2, DYNLL2, ARHGAP45, TMEM129, CLPTM1, ARHGAP6, RHOT2, WDTC1, ATP2A3, RP11-343C2.11, PPP3R1, USF2, SRRM2,
IZUMO4, FTH1P1, MAD1L1, RELA, GNAZ, MYH9, CORO1A, PRR12, ZDHHC8, TRAF7, CICP14, GANAB, RP11-321E2.5, ZSCAN25, ZNF219, GDI1, BLTP2, ELK1, HIRA, CHERP, PITPNM1, AC006026.9, KIFC2, HDAC10, ZNF646
